Luzp1
Mus musculus, miEAA, miRTarBase mature

microRNAs (2):
- mmu-miR-223-3p
- mmu-miR-26a-5p
